Organism: Drosophila melanogaster
Source: Gene Ontology annotations
Aspect: biological process
Evidence codes: IBA biological aspect of ancestor

Genes annotated directly (1):
- Hr38 (Hormone receptor-like in 38): involved in, IBA

GO term: cellular response to corticotropin-releasing hormone stimulus
Any process that results in a change in state or activity of a cell (in terms of movement, secretion, enzyme production, gene expression, etc.) as a result of a corticotropin-releasing hormone stimulus. Corticotropin-releasing hormone is a peptide hormone involved in the stress response.
Identifier: GO:0071376
Synonyms: cellular response to corticoliberin stimulus; cellular response to corticotropin-releasing factor stimulus; cellular response to CRF stimulus; cellular response to CRH stimulus
Parent terms: is a response to corticotropin-releasing hormone; is a cellular response to peptide hormone stimulus
